Gene set: NCIH747 LARGE INTESTINE
Species: Homo sapiens
Database: Enrichr library Cancer Cell Line Encyclopedia
Set type: genes highly expressed in a cancer cell line relative to other lines
Resource: https://portals.broadinstitute.org/ccle/home

Genes (54):
AGFG2 ALKAL2 ATG12 BDNF-AS BTG4 CACNG6 CAPN6 CBY2 CFLAR-AS1 CLDN9 COL4A5 DIRAS3 DNAJC13 FOXJ2 FUT6 GPRIN2 HOXA2 HOXA6 HOXA7 HOXB9 KLK7 KRT20 KRT23 KRT34 KRTAP2-2
KRTAP3-1 KRTAP4-1 LOC100133311 LOC100506373 LOC100506431 LOC100506485 LOC100506929 LOC100507086 LOC100507429 LOC339894 LOC404266 MUC20 MUC4 NEDD9 OLR1 POU2F3 PPBP PSG9 RGS7 RNF141 SLC38A4 SNX12 SOSTDC1 SPATA6L SPOCK2
TCHH TMEM52B VGLL1 ZBED2
